retinitis pigmentosa 50
Xenopus tropicalis, Alliance of Genome Resources disease annotations

A retinitis pigmentosa that has material basis in mutation in the BEST1 gene on chromosome 11q13.

Identifier: DOID:0110396
Synonyms: RP50
Parent terms: is a autosomal recessive disease; is a retinitis pigmentosa
Evidence codes: IEA electronic annotation

Associated genes (1):
- best1 (bestrophin 1): implicated via orthology, IEA based on BEST1 (Hsa)
